# A-549 cell

Organism: Homo sapiens
Source: Enrichr library Tissue Protein Expression from ProteomicsDB
Set type: proteins with high abundance in a cell line or tissue by mass spectrometry
Resource: https://www.proteomicsdb.org/

Genes (301):
HNF4A, ATF6B, OR2B2, MDM4, CSTPP1, ANKRD20A4P, FOXD1, GCNT2P1, SYNDIG1, C4orf46, MLLT3, KIF12, HNF1A, HCN3, SLC6A18, CDKL1, SAMD13, BARX1, ANXA2P2, OR5AC1, NR1H2, NTRK3, HHEX, IGF1, SMOX,
UCP3, SLC29A3, U2AF1L4, ATOSB, LINC01545, TM4SF18, PCDHGA3, HNF1B, NUAK2, APOL6, NFE2L2, ZAN, CLDN2, PRRT2, LRP11, NANOGNB, FOXA2, SLC47A1, C10orf71, BTC, SLC22A3, RFX3, SPPL3, GPR173, FGD5,
RNF19A, E2F5, SGCG, EXTL1, SLC26A7, AMN1, CDH26, MMEL1, SULT1C3, TM4SF4, TSKS, ZNF572, ZNF134, MFSD8, PCDHGA11, SLC29A4, SCGB1C1, LTBR, TRMO, C16orf95, PRDM5, KIAA0232, CXCL5, BTBD7, PPARG,
PSEN2, FAM171A2, NACA4P, GABRA5, DENND2A, TRIML2, POTEF, TMTC4, FSD2, NPRL2, CHST7, CTCFL, SNAP25, FRAT2, ZC3H12C, JOSD1, EPAS1, AEN, NEIL2, ABCG4, EID2, P4HA3, RFX4, RNF103, PBX3,
SV2B, ZFAT, RAB11FIP4, BTBD2, SAYSD1, KCNG4, DMRT3, RNF130, S100A3, PCDH17, KLF13, CENPP, THAP9, QRFPR, C1orf159, BCDIN3D, SLC7A7, NR0B1, ATPSCKMT, CPNE4, LRP5, ZNF491, KCNK2, ZNF524, ASTL,
OTOA, ARV1, TM4SF20, SMAD6, OR10T2, PLEKHN1, SLC38A12, RPL37, SLC35B4, IGFN1, CARD6, OSM, ANKS3, HES4, GAS2L3, PELI1, SPMIP2, ATXN7L1, GCNT3, TPO, WNT7B, RASSF3, RABGEF1, KDM4D, GRB14,
CREM, MEIS2, FOXJ3, NEDD9, ABCC12, OR4D2, ACP7, FAM50B, GPRC5B, VSTM2L, BAAT, PRICKLE1, NETO2, CALHM6, GABRB3, IKBKE-AS1, ZFHX3, OSGIN1, USP26, CHST15, FZD8, SEMA5A, PHTF1, UBXN11, TFPI2,
CFAP119, MSC, IL12RB2, SLC25A38, KLHL9, CEP68, BDKRB2, CDH12, ZNF10, DSCAM, PRELID3B, KCTD4, ECEL1, DKK1, ESRRB, NBPF7P, PAQR5, ADRA1B, HOXB7, CADM2, CLIP4, RAB11FIP3, FA2H, FTHL17, ZNF232,
HYLS1, PCDH9, SCN4A, GRIK4, ZNF267, WFIKKN1, MEX3B, TRAIP, TTLL6, PGAP4, SYTL5, ALX1, DCDC2, HSFX1, ZP3, IQSEC3, ZFP1, RNASEK, PRTG, MS4A7, FAM163A, MFSD11, TNR, LRFN3, TNFRSF10D,
ST3GAL5, E2F1, ZNF430, FBXW4, RBM20, DNAH12, AKIP1, NDFIP2, FAM219B, SLC26A11, INAVA, RBM41, DBNDD1, TRIM7, FAM167A, RXRG, CFAP418, NOVA1, EREG, PMS2P1, PSAPL1, STAG3, KCTD17, KLHDC1, CABLES2,
ALPK2, HDX, DNAJB8, NAA60, SPATA4, UGT1A7, PDE4B, PTPRQ, LINC00208, ID3, ABCD2, SLC4A11, ROBO3, PLEKHG7, CXCL14, WDR90, PARP8, CSGALNACT1, NEU2, SLC25A34, CEBPD, A4GALT, ZNF319, KANSL1L, NRG1,
YIPF1, ZNF718, AGMO, TUBD1, FRMD3, ZDHHC14, MEI4, GPX5, S1PR3, MTMR11, TTC16, PRMT8, FAM27D1, CDC14B, ORAI2, CYP24A1, ZNF235, EFHC1, PPP2R3C, BTNL9, ABHD16B, CCDC106, PCSK6, SLC16A4, ANKRD18A,
HOXD8
